Organism: Saccharomyces cerevisiae
Source: YeastEnrichr library GO Biological Process 2018
Set type: genes annotated to a Gene Ontology biological process

Genes (11):
COT1 ICE2 IZH1 IZH2 IZH3 IZH4 MSC2 SOD1 YKE4 ZRC1 ZRT3

Gene set: cellular zinc ion homeostasis (GO:0006882)
